Organism: Homo sapiens
Source: Human Phenotype Ontology gene annotations

Genes with this phenotype in their diseases (4):
- ASL (argininosuccinate lyase): argininosuccinic aciduria (OMIM:207900)
- ASS1 (argininosuccinate synthase 1): citrullinemia type I (OMIM:215700)
- CPS1 (carbamoyl-phosphate synthase 1): Carbamoyl-phosphate synthetase 1 deficiency (ORPHA:147, very frequent); carbamoyl phosphate synthetase I deficiency disease (OMIM:237300)
- OTC (ornithine transcarbamylase): ornithine carbamoyltransferase deficiency (OMIM:311250)

Phenotype: Episodic ammonia intoxication
Identifier: HP:0001951
Parent terms: is a Hyperammonemia
